Organism: Mus musculus
Source: singleCellBase
Tissue: Ear

Markers, PMID 32351546 (2):
- Areg (amphiregulin)
- Ptprcap (protein tyrosine phosphatase receptor type C polypeptide-associated protein)

Cell type: Lymphocyte cells, Ear
Subtypes: Type 2 lymphoid cells
Papers: Single-Cell Transcriptomes Reveal a Complex Cellular Landscapein the Middle Ear and Differential Capacities for Acute Responseto Infection
